Synaptobrevin
Homo sapiens, Harmonizome dataset InterPro Predicted Protein Domain Annotations

Link: https://www.ebi.ac.uk/interpro/entry/IPR001388
Set type: protein domain
Association: protein-protein domain associations by sequence similarity to domain signatures
Measurement: association by computational motif search

Genes (12):
- SEC22B (SEC22 homolog B, vesicle trafficking protein)
- STXBP5 (syntaxin binding protein 5)
- STXBP5L (syntaxin binding protein 5L)
- STXBP6 (syntaxin binding protein 6)
- VAMP1 (vesicle associated membrane protein 1)
- VAMP2 (vesicle associated membrane protein 2)
- VAMP3 (vesicle associated membrane protein 3)
- VAMP4 (vesicle associated membrane protein 4)
- VAMP5 (vesicle associated membrane protein 5)
- VAMP7 (vesicle associated membrane protein 7)
- VAMP8 (vesicle associated membrane protein 8)
- YKT6 (YKT6 vesicular SNARE protein)
